geranylgeranyl diphosphate biosynthetic process
Saccharomyces cerevisiae S288C, Gene Ontology annotations

The chemical reactions and pathways resulting in the formation of geranylgeranyl diphosphate.

Identifier: GO:0033386
Synonyms: geranylgeranyl diphosphate anabolism; geranylgeranyl diphosphate biosynthesis; geranylgeranyl diphosphate formation; geranylgeranyl diphosphate synthesis
Parent terms: is a phospholipid biosynthetic process; is a terpenoid biosynthetic process; is a geranylgeranyl diphosphate metabolic process
Aspect: biological process
Evidence codes: IDA direct assay; IEA electronic annotation

Genes annotated directly (1):
- BTS1 (farnesyltranstransferase): involved in, IDA PMID:23493556; IEA
